# 3rd branchial groove epithelium

Organism: Mus musculus
Source: Alliance of Genome Resources curated wild-type expression
Aspect: anatomical structure

Genes expressed here (2):
- Sfrp2 (secreted frizzled-related protein 2): (TS17, RNA in situ) PMID:9739103
- Hoxb3os (homeobox B3 and homeobox B2, opposite strand): (TS17, RNA in situ) PMID:7635047

Identifier: EMAPA:16883
Parent terms: is a branchial groove epithelium; part of 3rd branchial groove
